Transcription factor: ELK4 (ETS transcription factor ELK4)
Species: Homo sapiens
Database: ChEA3 tissue library, hematopoietic
Content: genes co-expressed with the factor in samples of this tissue

Co-expressed genes (300):
MMUT, OR5M12P, DSTNP5, CNN3P1, ADRB2, RPS17P14, DEFB127, FRS2, RFXAP, RP11-644F5.17, RPL31P9, CWF19L2, RPL37P15, TRIM35, RP11-490H24.5, PTPRO, METTL25, B3GALT2, PPIAL4A, RPS24P16, RP11-391J13.1, PRELID1P4, RP11-373E16.1, ELOCP29, SORD2P,
RP11-887P2.3, DCAF17, KB-1582A10.1, IFIT5, PBRM1, CTD-2623N2.3, HMGN2P25, POMC, ZNF117, RP11-141C7.5, CTB-164L20.1, RP11-592P9.3, TMEM138, RP11-106D4.3, KCNJ13, SETD7, CCNB2, NFS1, TCFL5, FAM241A, PLCH1, MTRNR2L1, CCDC117, BTN2A2, RP11-78F17.3,
DEUP1, SALL3, EIF4E, GABRB2, CTD-2515H24.1, RP11-35N6.6, MTRNR2L12, RP11-457M11.6, NDUFB10P1, GLYATL1P2, RP11-257K9.8, ANTXRLP1, AC093716.1, VPS11, RPS9P1, STEAP2, PRKCH, CTNNBIP1, PSMD10P3, HMGN2P7, TERF1P4, BLOC1S6, MYB, AR, ZSCAN18,
AIG1P1, PGAM4, CPNE4, DNAH5, RP11-603J24.9, AMELX, FOLH1, SPINK7, CACNB1, RP11-22B10.3, NUDT19P3, PRRC2C, USP24, KLK3, RP11-311B14.1, DMXL1, MTCO1P28, MT-ND6, RP5-1173P7.1, FAIM, DYNLT4, XXBAC-B562F10.12, PAPOLA, RP11-386M24.5, ZNF365,
U2SURP, MTRNR2L10, HMGB1P36, KLK2, RPL7P16, RP11-744D14.1, RP1-27C22.1, ANTXRL, GPER1, PRAMEF19, PIP5K1A, AP5M1, RCAN3, ELOCP2, RP11-512G4.1, MTRNR2L5, GOLGB1, CTD-2184D3.1, AMER1, ACAA2, CWH43, PCDHB12, L34079.2, SFT2D2, TRMT44,
RP3-329A5.1, USP9YP6, TSPAN1, ARFGEF3, TBC1D8B, ATXN3, PCDHGB1, STEAP1, AIDA, PDE1B, MED13, IMMT, UBA52P6, KPNA5, KMT2A, RP11-64K7.1, COMMD2, RP11-392O18.2, PRDM2, PCM1, HNRNPH3, KIAA1328, ASTN2, MTRNR2L6, VPS37A,
PCDHA13, RP11-325L12.5, CLDN8, HHLA2, DNAH8, RP11-1J11.1, ITSN2, UBE2FP2, HTATSF1, RP11-45J1.1, MIA, EIF5B, NCSTNP1, TAS2R6P, MT-ATP8, PHB1P19, AP000769.1, MARK2P15, CTD-2339M3.1, OR51A8P, RP11-689E3.2, KLK4, ZKSCAN3, CTD-2568A17.1, HSPH1,
TMEM45A, HRH1, RP13-93L13.1, RAB40B, RP11-267D19.2, RPS15AP34, CAMK2N1, TRAJ22, UHMK1, SLC26A2, PCDHA7, MTRNR2L8, FOXA1, RP11-254A17.1, PLET1, FAM216B, FSIP2, AKR1B1P6, MUC6, ST6GALNAC5, RP11-321E2.8, HOOK3, PIP4K2B, PCDHA3, RP11-368M16.8,
CTB-47B8.1, ADO, RP4-533D7.3, STX19, RP11-307E17.11, RP3-323K23.3, SLC45A2, MAB21L3, PHETA1, RP4-809F4.1, KMT2C, NDUFB10P2, AC026150.6, MTND4P23, USP17L21, RP11-345J13.1, XRN1, ELL2P1, CTD-2318O12.1, CLPTM1L, TSLIG2, MTND5P5, ISCA1P6, COBLL1, RP11-1012A1.4,
TBC1D22B, TMPPE, LNPEP, RALGAPB, PSMG4, PCDHA6, OR51F1, TRAJ30, OR51E1, TUT7, YJEFN3, OR52R1, GJA6P, CTD-2528L19.4, USP48, RBM25, AC010287.1, H4C5, SLC4A4, PATE3, PRPF38B, DNAJC19P7, ITGB1P1, PANO1, OR11L1,
NPNT, RP11-43F13.1, RP11-726G23.12, AC003989.4, TRPM8, TRUB1, TFDP1, GOLGA4, ITIH1, NEDD4, RPL4P6, EIF2B4, SIMC1, PROX2, ZNF708, PURA, SLC25A6P5, RP11-810K23.9, RP5-882O7.4, TTC6, RP11-475D10.5, NADK2, WDR26, PCID2, AMACR,
USP9YP25, SSB, OVCH2, PLGLB2, SORD, CSHL1, EIF4A1P2, BMS1P22, SS18L2, OR51G1, CASP3P1, ACTR6, AC002400.1, CSH2, RETREG1, RFX5, SHTN1, PNN, MRPL42P4, GLE1, AF186192.5, EHF, MTRNR2L11, ANKRD40, ATAD2B
